Organism: Mus musculus
Source: miEAA, miRPathDB GO Biological process mature

microRNAs (2):
- mmu-miR-33-5p
- mmu-miR-2861

microRNA set: positive regulation of smooth muscle cell proliferation
